Organism: Danio rerio
Source: Gene Ontology annotations
Aspect: biological process
Evidence codes: ISS sequence or structural similarity

Genes annotated directly (2):
- qki2 (QKI, KH domain containing, RNA binding 2): involved in, ISS
- qkia (QKI, KH domain containing, RNA binding a): involved in, ISS

GO term: regulation of astrocyte differentiation
Any process that modulates the frequency, rate or extent of astrocyte differentiation.
Identifier: GO:0048710
Parent terms: is a regulation of glial cell differentiation
Regulates: regulates astrocyte differentiation
